Organism: Homo sapiens
Source: DSigDB
Evidence: kinase inhibitor profiling, Roche panel

Targets (8):
- CDC7 (cell division cycle 7): Ki 5.01187 nM
- CDK5 (cyclin dependent kinase 5): Ki 12.5893 nM
- CDK8 (cyclin dependent kinase 8): Ki 12.5893 nM
- MELK (maternal embryonic leucine zipper kinase): Ki 1.58489 nM
- PRKACA (protein kinase cAMP-activated catalytic subunit alpha): Ki 3.16228 nM
- PRKX (protein kinase cAMP-dependent X-linked catalytic subunit): Ki 3.98107 nM
- ROCK1 (Rho associated coiled-coil containing protein kinase 1): Ki 12.5893 nM
- ROCK2 (Rho associated coiled-coil containing protein kinase 2): Ki 10.0 nM

Compound: Kinome_258
